Organism: Homo sapiens
Source: Enrichr library Orphanet Augmented 2021
Set type: genes associated with a disease
Resource: http://www.orphadata.org/

Genes (101):
AIFM1 DARS2 CCT7 ATP5F1B RPP40 GFM2 MTFR1 MRPL39 MRPL37 CENPS PDIA6 MRPL15 EARS2 TMEM177 PEX3 DNAAF5 SLC25A10 PEX7 STOML2 PPIL1 GLO1 STT3A MKS1 NIF3L1 ICMT
IARS1 IMPDH2 SAMM50 AFG3L2 RARS1 JPT2 ZW10 C1QTNF9B HSPA9 AIMP2 TLCD3A DDX1 HIBADH LRRC42 TTC27 ACTL6A TCTN3 SRPRB XRCC6 PIGU DLAT AHCY CCDC51 FAM86JP WARS2
KRT10-AS1 TSLIG3A TRUB1 MIPEP GOT2 MRPL45 RTN4IP1 PSMD14 MTCH2 TIMM23 INTS14 NSDHL TSR1 IMMT VDAC1 IARS2 METAP1 MTX2 ALDH18A1 PSMB5 MRPS9 PDSS2 FARSB MRPS27 PRMT5
TLCD1 RTCB CCT3 COQ3 MRPL58 PRDX1 C1QBP PRDX4 RUVBL1 MORN2 TFB2M GSS PHB1 PARS2 MRPS35 MRPL3 GGCT DOLK CCT6A FH MRPL19 RRM1 NDC1 IDE DHX32
MRPL13

Gene list: Lethal left ventricular non-compaction-seizures-hypotonia-cataract-developmental delay syndrome ORPHA:478049
